actin filament capping (GO:0051693)
Caenorhabditis elegans, WormEnrichr library GO Biological Process GeneRIF Predicted zscore

Set type: genes predicted for the term from their co-expression with genes already linked to it

Genes (200):
F42H10.3, unc-44, noah-2, hlb-1, F54D1.6, F13D2.1, soc-2, gid-2, sma-9, ftt-2, sdpn-1, R07G3.8, C34C12.6, chts-1, pat-2, F11D5.1, F07C6.4, lin-17, let-2, mxt-1, C01B10.11, pat-12, nhr-3, oac-46, cest-16,
unc-115, apl-1, set-30, tag-273, mtcl-1, dep-1, rrc-1, fhod-1, sup-37, hda-4, bar-1, blmp-1, daf-19, slo-1, gei-1, rig-1, tub-2, F43B10.1, fln-2, egl-19, K09F5.6, tmc-2, ephx-1, exc-7, toca-1,
C14A4.12, zoo-1, plx-2, mrp-1, cpna-1, wdr-62, uig-1, tsp-14, atf-2, bam-2, frm-3, ZC443.3, egl-15, klp-3, frm-2, dnbp-1, F25F8.1, dys-1, bicd-1, hum-4, C11E4.6, clc-6, jmjd-3.1, spv-1, hbl-1,
mig-6, frm-7, egl-44, F44B9.2, pat-4, T19C4.1, unc-112, K02A6.3, tln-1, T23F2.2, R03H10.2, deb-1, madd-2, acy-3, ZC449.5, T14B1.1, pan-1, mab-31, dlg-1, col-76, zfh-2, T19B10.5, peb-1, dex-1, unc-70,
lin-1, hsp-25, cdh-9, myo-3, tax-6, W03G11.4, sorb-1, shn-1, kin-29, elp-1, set-19, F14B8.5, ztf-27, mig-39, ttyh-1, ltd-1, hum-6, ajm-1, tnt-3, osg-1, smp-1, rgl-1, ldb-1, lim-8, unc-53,
tag-278, lron-9, egl-30, nab-1, mlk-1, prmn-1, alp-1, adm-2, T28D6.4, sem-4, gei-15, maph-1.1, C09F5.1, unc-96, tmem-24, F42C5.9, acn-1, egl-13, unc-95, jph-1, gpb-1, alg-1, best-3, W05B5.1, lrch-1,
emb-9, ZC190.4, gldi-9, frm-5.1, unc-52, gly-6, gei-13, noca-2, hpo-28, W06H8.6, nhl-1, syg-1, zag-1, B0353.1, unc-83, sup-12, ifo-1, vab-19, ketn-1, clc-8, C32E12.4, F10G8.8, F21C10.7, magu-4, tns-1,
unc-82, W05F2.4, fdgt-1, atgp-1, ptp-1, inx-13, inx-5, tag-343, mig-10, nhr-43, asd-2, kin-2, snf-1, C48E7.1, ikb-1, cor-1, par-1, klc-2, ttbk-7, egal-1, B0198.3, pry-1, nsy-4, exc-5, ttx-1
